microRNA set: mir-1298
Organism: Rattus norvegicus
Source: miEAA, miRBase Family precursor

microRNAs (1):
rno-mir-1298
